negative regulation of cell adhesion molecule production
Canis lupus familiaris, Gene Ontology annotations

Any process that decreases the rate, frequency or extent of cell adhesion molecule production. Cell adhesion molecule production is the appearance of a cell adhesion molecule as a result of its biosynthesis or a decrease in its catabolism.

Identifier: GO:0060354
Parent terms: is a negative regulation of cellular process; is a regulation of cell adhesion molecule production
Regulates: negatively regulates cell adhesion molecule production
Aspect: biological process
Evidence codes: IEA electronic annotation

Genes annotated directly (2):
- APOA1 (apolipoprotein A1): involved in, IEA
- NOTCH1 (notch receptor 1): involved in, IEA
